protein N-terminal-serine acetyltransferase activity
Caenorhabditis elegans, Gene Ontology annotations

Catalysis of the reaction: acetyl-CoA + N-terminal L-seryl-[protein] = CoA + H+ + N-terminal Nalpha-acetyl-L-seryl-[protein].

Identifier: GO:1990189
Synonyms: peptide-serine-alpha-N-acetyltransferase activity
Parent terms: is a protein-N-terminal amino-acid acetyltransferase activity
Aspect: molecular function
Evidence codes: IBA biological aspect of ancestor; IEA electronic annotation; ISS sequence or structural similarity

Genes annotated directly (2):
- daf-31 (N-alpha-acetyltransferase daf-31): enables, ISS; IEA
- Y38A10A.7 (N-alpha-acetyltransferase 40): enables, IEA; IBA
